Organism: Homo sapiens
Source: Human Phenotype Ontology gene annotations

Genes with this phenotype in their diseases (16):
- ARHGAP19 (Rho GTPase activating protein 19): Charcot-Marie-Tooth disease type 2KK (OMIM:621466, 1/1)
- BAG3 (BAG cochaperone 3): autosomal dominant distal hereditary motor neuronopathy 15 (OMIM:621094, 2/8)
- BORCS8 (BLOC-1 related complex subunit 8): neurodegeneration, infantile-onset, with optic atrophy and brain abnormalities (OMIM:620987, 3/3)
- ERLIN1 (ER lipid raft associated 1): hereditary spastic paraplegia 62 (OMIM:615681, 1/7)
- FBLN5 (fibulin 5): Charcot-Marie-Tooth disease, demyelinating, IIA 1H (OMIM:619764, 6/15)
- GNB4 (G protein subunit beta 4): Charcot-Marie-Tooth disease dominant intermediate F (OMIM:615185, 6/7)
- HSPB3 (heat shock protein family B (small) member 3): neuronopathy, distal hereditary motor, type 2C (OMIM:613376, 1/2)
- KLHL9 (kelch like family member 9): KLHL9-related early-onset distal myopathy (ORPHA:399081, frequent)
- LIFR (LIF receptor subunit alpha): Stüve-Wiedemann syndrome 1 (OMIM:601559, 8/14); Stüve-Wiedemann syndrome (ORPHA:3206, occasional)
- MFN2 (mitofusin 2): Autosomal dominant Charcot-Marie-Tooth disease type 2A2 (ORPHA:99947, occasional)
- MYH14 (myosin heavy chain 14): peripheral neuropathy-myopathy-hoarseness-hearing loss syndrome (OMIM:614369, 7/15)
- PMP2 (peripheral myelin protein 2): Charcot-Marie-Tooth disease, demyelinating, type 1G (OMIM:618279, 2/3)
- PSMC1 (proteasome 26S subunit, ATPase 1): neurodevelopmental disorder with poor growth, spastic tetraplegia, and hearing loss (OMIM:620071, 3/3)
- SMN1 (survival of motor neuron 1, telomeric): spinal muscular atrophy, type III (OMIM:253400, 2/2)
- SMN2 (survival of motor neuron 2, centromeric): spinal muscular atrophy, type III (OMIM:253400, 2/2)
- WARS1 (tryptophanyl-tRNA synthetase 1): neuronopathy, distal hereditary motor, type 9 (OMIM:617721, 4/7)

Phenotype: Absent patellar reflexes
Absence of the knee jerk reflex, which can normally be elicited by tapping the patellar tendon with a reflex hammer just below the patella.
Identifier: HP:0006844
Synonyms: Absent knee jerk reflex
Parent terms: is a Areflexia of lower limbs
